positive regulation of small intestine smooth muscle contraction
Mus musculus, Gene Ontology annotations

Any process that activates or increases the frequency, rate or extent of small intestine smooth muscle contraction.

Identifier: GO:1904349
Synonyms: up regulation of small intestine smooth muscle contraction; up-regulation of small intestine smooth muscle contraction; upregulation of small intestine smooth muscle contraction
Parent terms: is a positive regulation of gastro-intestinal system smooth muscle contraction; is a regulation of small intestine smooth muscle contraction
Regulates: positively regulates small intestine smooth muscle contraction
Aspect: biological process
Evidence codes: IEA electronic annotation; ISO sequence orthology

Genes annotated directly (3):
- Ghrl (ghrelin): involved in, ISO
- Ghsr (growth hormone secretagogue receptor): involved in, ISO; IEA
- Kit (Kit proto-oncogene receptor tyrosine kinase): involved in, ISO; IEA
